Organism: Homo sapiens
Source: Enrichr library Jensen DISEASES
Set type: genes associated with a disease
Resource: http://diseases.jensenlab.org/

Genes (12):
TMEM108, HLA-DQB1, CLEC16A, EPS15, CROCC, IL2, GLI3, ENTPD6, SLC25A46, EMSY, DNAH5, TSLP

Set: Allergic rhinitis
